# ribosomal small subunit export from nucleus

Organism: Mus musculus
Source: Gene Ontology annotations
Aspect: biological process
Evidence codes: IBA biological aspect of ancestor; IDA direct assay; IEA electronic annotation; ISO sequence orthology

The directed movement of a ribosomal small subunit from the nucleus into the cytoplasm.

Genes annotated directly (10):
- 1700009N14Rik (RIKEN cDNA 1700009N14 gene): involved in, ISO
- Bud23 (BUD23, rRNA methyltransferase and ribosome maturation factor): involved in, IBA
- Ltv1 (LTV1 ribosome biogenesis factor): involved in, IBA
- Nop9 (NOP9 nucleolar protein): involved in, IBA
- Npm1 (nucleophosmin 1): acts upstream of or within, IDA PMID:18809582 | involved in, IBA
- Nup88 (nucleoporin 88): involved in, IEA; IBA
- Ran (RAN, member RAS oncogene family): involved in, IBA; IEA; ISO
- Rasl2-9 (RAS-like, family 2, locus 9): involved in, IBA; ISO
- Rps15 (ribosomal protein S15): involved in, IEA; ISO
- Xpo1 (exportin 1): involved in, IBA; IEA; ISO

Identifier: GO:0000056
Synonyms: ribosomal small subunit export from cell nucleus; ribosomal small subunit export out of nucleus; ribosomal small subunit transport from nucleus to cytoplasm; ribosomal small subunit-nucleus export
Parent terms: is a ribosomal subunit export from nucleus
